gga-miR-3528
Gallus gallus, miRDB v6.0

Method: targets predicted by MirTarget, scored from 50 to 100; a score above 80 is most likely real

Predicted targets, score 80 to 90 (14):
- OAZ2 (ornithine decarboxylase antizyme 2)
- PHF12 (PHD finger protein 12)
- DCLK1 (doublecortin like kinase 1)
- SGK1 (serum/glucocorticoid regulated kinase 1)
- LOC421965 (B(0,+)-type amino acid transporter 1-like)
- TPGS2 (tubulin polyglutamylase complex subunit 2)
- REV3L (REV3 like, DNA directed polymerase zeta catalytic subunit)
- BCLAF3 (BCLAF1 and THRAP3 family member 3)
- ITPR1 (inositol 1,4,5-trisphosphate receptor type 1)
- TRAM2 (translocation associated membrane protein 2)
- DNAAF10 (dynein axonemal assembly factor 10)
- SPOCK3 (SPARC/osteonectin, cwcv and kazal like domains proteoglycan 3)
- SOCS5 (suppressor of cytokine signaling 5)
- NR3C2 (nuclear receptor subfamily 3 group C member 2)

Predicted targets, score 90 to 100 (1):
BRAF

Transcript models since retired from RefSeq, score 80 or more (4):
XM_015275131 XM_015278087 XM_015288544 XM_418324
